LSM2
Homo sapiens, miEAA, NPInter mature

microRNAs (24):
- hsa-miR-10b-3p
- hsa-miR-145-3p
- hsa-miR-154-3p
- hsa-miR-15b-3p
- hsa-miR-188-3p
- hsa-miR-18a-3p
- hsa-miR-204-3p
- hsa-miR-205-3p
- hsa-miR-211-3p
- hsa-miR-330-3p
- hsa-miR-335-3p
- hsa-miR-378c
- hsa-miR-423-5p
- hsa-miR-4308
- hsa-miR-4458
- hsa-miR-455-3p
- hsa-miR-487a-3p
- hsa-miR-513a-3p
- hsa-miR-590-3p
- hsa-miR-6866-3p
- hsa-miR-7-2-3p
- hsa-miR-760
- hsa-miR-874-3p
- hsa-miR-875-3p
